# PMC2808051__F6

Organism: Homo sapiens
Source: Harmonizome dataset PFOCR Pathway Figure Associations 2023
Set type: pathway

Mammalian target of rapamycin (mTOR) activation pathway (Pathway Figure Optical Character Recognition, )

Genes (8):
- RHEB (Ras homolog, mTORC1 binding)
- GSK3B (glycogen synthase kinase 3 beta)
- MTOR (mechanistic target of rapamycin kinase)
- EEF2K (eukaryotic elongation factor 2 kinase)
- EEF2 (eukaryotic translation elongation factor 2)
- C2 (complement C2)
- TYR (tyrosinase)
- PTEN (phosphatase and tensin homolog)

Study: PMC2808051
Link: https://pfocr.wikipathways.org/figures/PMC2808051__F6.html
